# Hemesynthesis Defects And Porphyrias WP5169

Organism: Homo sapiens
Source: Enrichr library WikiPathway 2023 Human
Set type: genes taking part in a curated pathway
Resource: https://www.wikipathways.org/

Genes (9):
- HMBS (hydroxymethylbilane synthase)
- PPOX (protoporphyrinogen oxidase)
- UROS (uroporphyrinogen III synthase)
- CPOX (coproporphyrinogen oxidase)
- UROD (uroporphyrinogen decarboxylase)
- ALAD (aminolevulinate dehydratase)
- FECH (ferrochelatase)
- ALAS1 (5'-aminolevulinate synthase 1)
- ALAS2 (5'-aminolevulinate synthase 2)
